Matr3 (matrin 3)
Mus musculus, RegNetwork

Targets (7):
Cacnb4, Nova1, Pou5f1, Atp6v1a, Rnf2, Nova2, Ywhaz
